telomere assembly
Sus scrofa, Gene Ontology annotations

A cellular process that results in the aggregation, arrangement and bonding together of a set of components to form a telomere at a non-telomeric double-stranded DNA end. A telomere is a terminal region of a linear chromosome that includes telomeric DNA repeats and associated proteins.

Identifier: GO:0032202
Synonyms: telomere formation
Parent terms: is a cellular component assembly; is a telomere organization
Child terms with annotated genes: telomere formation via telomerase (1)
Aspect: biological process
Evidence codes: IEA electronic annotation

Genes annotated directly (3):
- POT1 (protection of telomeres 1): involved in, IEA
- TINF2 (TERF1 interacting nuclear factor 2): involved in, IEA
- ACD (ACD shelterin complex subunit and telomerase recruitment factor): involved in, IEA

Further genes annotated to more specific terms (1):
- WRAP53 (WD repeat containing antisense to TP53)
